Organism: Homo sapiens
Source: Harmonizome dataset InterPro Predicted Protein Domain Annotations
Set type: protein domain
Association: protein-protein domain associations by sequence similarity to domain signatures
Measurement: association by computational motif search

Genes (25):
- EFEMP1 (EGF-like fibulin extracellular matrix protein 1)
- SCUBE2 (signal peptide, CUB domain and EGF like domain containing 2)
- LTBP4 (latent transforming growth factor beta binding protein 4)
- LTBP3 (latent transforming growth factor beta binding protein 3)
- NELL1 (neural EGFL like 1)
- LRP1 (LDL receptor related protein 1)
- SCUBE3 (signal peptide, CUB domain and EGF like domain containing 3)
- EFEMP2 (EGF-like fibulin extracellular matrix protein 2)
- FBN1 (fibrillin 1)
- LRP1B (LDL receptor related protein 1B)
- FBN2 (fibrillin 2)
- MATN2 (matrilin 2)
- FBLN1 (fibulin 1)
- LDLR (low density lipoprotein receptor)
- LRP2 (LDL receptor related protein 2)
- FBLN5 (fibulin 5)
- HMCN1 (hemicentin 1)
- NID1 (nidogen 1)
- FBN3 (fibrillin 3)
- FBLN2 (fibulin 2)
- LRP4 (LDL receptor related protein 4)
- SCUBE1 (signal peptide, CUB domain and EGF like domain containing 1)
- NID2 (nidogen 2)
- ADGRE1 (adhesion G protein-coupled receptor E1)
- CD93 (CD93 molecule)

Set: Complement Clr-like EGF domain
Link: https://www.ebi.ac.uk/interpro/entry/IPR026823
